Organism: Sus scrofa
Source: TISSUES (Jensen lab), knowledge channel; confidence from 1 to 5
Aspect: BrendaTissueOBO

Genes annotated directly (1):
- FASLG (Fas ligand): confidence 4, UniProtKB-RC

Further genes annotated to more specific terms (41):
- ACP5 (acid phosphatase 5, tartrate resistant)
- CD40LG (CD40 ligand)
- CSF2 (colony stimulating factor 2)
- CSTB (cystatin B)
- CTSD (cathepsin D)
- CTSH (cathepsin H)
- DBI (diazepam binding inhibitor, acyl-CoA binding protein)
- DGKA (diacylglycerol kinase alpha)
- DNASE2 (deoxyribonuclease 2, lysosomal)
- FTH1 (ferritin heavy chain 1)
- FTL (ferritin light chain)
- GGTA1 (glycoprotein alpha-galactosyltransferase 1)
- HMGB2 (high mobility group box 2)
- HMGN2 (high mobility group nucleosomal binding domain 2)
- HMGN4 (high mobility group nucleosomal binding domain 4)
- HSPA6 (heat shock protein family A (Hsp70) member 6)
- IL10 (interleukin 10)
- IL12B (interleukin 12B)
- IL12RB2 (interleukin 12 receptor subunit beta 2)
- IL17A (interleukin 17A)
- IL2 (interleukin 2)
- IL7 (interleukin 7)
- LOC100621389
- LOC100621389-2
- LOC100621389-3
- LOC100621389-4
- LOC100624329 (zinc finger X-chromosomal protein)
- MTX1 (metaxin 1)
- NOS2 (nitric oxide synthase 2)
- NPY2R (neuropeptide Y receptor Y2)
- PLPP1 (phospholipid phosphatase 1)
- POU2F1 (POU class 2 homeobox 1)
- POU2F2 (POU class 2 homeobox 2)
- PSEN2 (presenilin 2)
- RACK1 (receptor for activated C kinase 1)
- RNASET2 (ribonuclease T2)
- SELENOF (selenoprotein F)
- SLC11A1 (solute carrier family 11 member 1)
- SYK (spleen associated tyrosine kinase)
- TLR9 (toll like receptor 9)
- TMSB10 (thymosin beta 10)

Term: lymphoid tissue
Tissue that is particularly rich in lymphocytes (and accessory cells such as macrophages and reticular cells), particularly the lymph nodes, spleen, thymus, Peyer's patches, pharyngeal tonsils, adenoids, and (in birds) the Bursa of Fabricius.
Identifier: BTO:0000753
Parent terms: part of hematopoietic system; part of immune system
Child terms with annotated genes: lymphoid cell (6); spleen (24); thymus (12)
